GO term: cellular response to interleukin-8
Species: Bos taurus
Database: Gene Ontology annotations
Description: Any process that results in a change in state or activity of a cell (in terms of movement, secretion, enzyme production, gene expression, etc.) as a result of an interleukin-8 stimulus.
Identifier: GO:0098759
Synonyms: cellular response to IL-8
Parent terms: is a cellular response to cytokine stimulus; is a response to interleukin-8
Child terms with annotated genes: interleukin-8-mediated signaling pathway (4)
Aspect: biological process
Evidence codes: ISS sequence or structural similarity

Genes annotated directly (1):
- EGR1 (early growth response 1): involved in, ISS

Further genes annotated to more specific terms (4):
CXCL8, GNAI1, PIK3CA, RAF1
